NKX2-6 (NK2 homeobox 6)
Homo sapiens, ChEA3 tissue library, lymphatic

Content: genes co-expressed with the factor in samples of this tissue

Co-expressed genes (300):
NLRP10 RP1-186E20.1 OR4E1 RPL7P55 AC009237.17 AC009238.7 ANKRD36P1 FOXE3 CPA4 RP5-1155K23.4 KRTAP2-3 SKP1P3 GS1-115M3.4 KRTAP1-5 CGB8 FOXD1 UCN2 RPSAP27 RP11-529A4.4 NEFH DLX1 VTA1P1 RP11-46P12.1 PLOD2 SLC18A3
KRT34 MTCL3 IGFN1 RP11-803A13.1 TEX15 CCNB1IP1P3 TMEM270 RGMB ARL5AP1 RP11-1082I11.2 RP1-169P22.2 AC009238.8 FBN2 RP11-366M4.8 HSPA8P6 RP11-726G23.2 ZNF560 WNT5A CH17-472G23.1 PGAM1P9 RBM48P1 OMP AOX1 RP11-726G23.11 GCK
RP11-331H2.3 ELOVL3 TSPY9 RP5-1121H13.1 RP11-22C8.1 HSPD1P14 LAMA1 RP13-395E19.2 RP11-501C14.7 NRCAM SLC45A2 GLIPR1 FN1 FERD3L SLC20A1 FGF5 RP1-91J24.1 BTG4 HOXC8 AF238378.7 ALX1 CYCSP17 HMGN3P1 VGF UQCRFS1P3
DLX2 PHLDA2 SERPINE1 TRNP1 CGB7 IL36R PFN2 PCDHGA12 RP11-67P15.1 CLMP RP11-478C6.5 HS3ST3A1 PKD1 COL25A1 CYTL1 IGFBP2 AC004870.5 ACTN1 RP11-463C8.4 MTND4LP11 F3 RP11-708H21.1 PYGL TWIST1 GARS1P1
RP11-362A1.2 KRT8P14 AADACL2 ARSI CTB-60B18.22 TUBB8P10 FOXL2 IRX5 COL7A1 RP11-334E6.4 HMGA2 TFAP2A RP11-359E7.3 SLC25A6P1 TMEM201 CTD-2278I10.6 TMEM179 PPP1R12BP1 RP3-403A15.5 COX11P1 TMEM59L PPIAP1 CBX6 RP11-74M13.6 AC093899.3
HOXC5 RP11-834C11.12 COL1A1 ARL9 TUBB3 RP11-680G24.1 RP11-467M13.2 TUSC3 RPS3AP1 PDZPH1P SLC6A15 KIRREL1 MEIS3P1 EXTL2 TAF7L FBLL1 GPR62 KIAA0408 FARSBP1 SLC10A4 RP11-12N13.1 FKBP14 RP11-760D2.4 CTD-2643K12.1 ZSWIM2
XXBAC-BPG32J3.22 NACAP6 GLB1L RIN1 NKX2-4 ECM1 TEAD1 KIAA1755 FOXL1 BMP1 KB-1042C11.1 DCBLD2 TNFRSF12A AC234582.2 SPATS2L PCOLCE TEX13B IFNL3 TENT5D EIF4G1 A4GNT SYDE1 NIBAN2 TRIM9 HMGN1P20
RP11-1K3.1 GPR39 SCARF2 WNT5B CTD-3162L10.5 RP11-270L13.1 COL5A2 CCN2 QPCT PEG10 EPS8 CTD-2619J13.1 MEIS3 SATB2 OR2S2 RP11-326K13.2 GBX1 CDKN2A RP11-66N11.6 GPRIN1 MFGE8 RAB34 CMKLR1 RP11-80H5.5 NPTX2
SNAI2 MTND6P3 MT2A EVC EIF3IP1 LGALS3BP CHPF RP4-535B20.2 COLGALT1 RTN4RL1 TOMM20P3 GS1-594A7.5 IGF2BP1 AC006483.5 NXF3 RPS3AP40 CDH24 RTN4 PCDHGC5 KIF7 RP11-526I8.2 ITGA5 FKBP10 NBPF4 MEIS3P2
RPL12P40 BTF3P10 C20orf141 RXFP3 GPC1 NMTRQ-TTG12-1 SEMA3C RP11-312P21.2 IKBIP PRKDC RP11-1085N6.1 RPSAP1 HRH1 MYBBP1A TIMP2 KRT18P9 RP11-588D3.1 INA NETO2 LY6K RP11-495P10.4 IFNA8 RP11-489C13.1 AC005307.3 MESP2
NKX1-1 CTSB SOX3 HMGN2P21 SRP68P3 TIMP1 HSPE1P1 MYPN IFNE RP1-137F1.3 RP11-757O6.4 CDKN2B HSPE1P14 CTD-2319I12.3 SNAP25 HNRNPDP2 RP11-421H10.2 CAD LLGL1 KRT8P47 ITGB5 WLS SRPX2 RP4-655C5.7 TPRX1P1
CAPN2 TGFBI SLC25A15P1 RP11-169E6.3 RP11-93H12.3 BSX PIGQP1 EMC1 TUBB4BP6 GJA3 GPSM1 POPDC3 CDY20P LINC02693 SPMIP9 HCN2 OR6K5P RSL24D1P4 ASPH RRBP1 APCDD1L PLAUR RP11-106M3.5 GPX8 AP000641.1
